# protein kinase B signaling (GO:0043491)

Organism: Homo sapiens
Source: miEAA, GO Annotations indirect mature

microRNAs (570):
hsa-miR-181b-5p, hsa-miR-193b-5p, hsa-miR-887-5p, hsa-miR-6788-5p, hsa-miR-5580-5p, hsa-miR-652-5p, hsa-miR-4755-3p, hsa-miR-520d-5p, hsa-miR-590-3p, hsa-miR-6880-5p, hsa-miR-299-3p, hsa-miR-197-3p, hsa-miR-296-3p, hsa-let-7i-5p, hsa-miR-6754-5p, hsa-miR-6761-5p, hsa-miR-888-3p, hsa-miR-4726-5p, hsa-miR-637, hsa-miR-548ap-3p, hsa-miR-30c-5p, hsa-miR-122-5p, hsa-miR-23b-3p, hsa-miR-203b-3p, hsa-miR-518a-5p,
hsa-miR-320a-3p, hsa-miR-2392, hsa-miR-494-3p, hsa-miR-5699-5p, hsa-miR-1255b-5p, hsa-miR-3201, hsa-miR-3612, hsa-miR-2467-3p, hsa-miR-4649-5p, hsa-miR-3157-5p, hsa-miR-1182, hsa-miR-548at-3p, hsa-miR-3609, hsa-miR-186-3p, hsa-miR-519c-3p, hsa-miR-3133, hsa-miR-377-3p, hsa-miR-3929, hsa-miR-7-5p, hsa-miR-3074-5p, hsa-miR-4477b, hsa-miR-29b-3p, hsa-miR-3182, hsa-miR-6086, hsa-miR-222-3p,
hsa-let-7e-5p, hsa-miR-3144-3p, hsa-miR-4760-5p, hsa-miR-4438, hsa-miR-7153-5p, hsa-miR-7110-3p, hsa-miR-181d-5p, hsa-miR-660-3p, hsa-miR-18a-5p, hsa-miR-200c-3p, hsa-miR-450a-1-3p, hsa-miR-7106-5p, hsa-miR-1207-5p, hsa-miR-548at-5p, hsa-miR-370-5p, hsa-miR-6762-5p, hsa-miR-744-3p, hsa-miR-1286, hsa-miR-4436a, hsa-miR-4694-5p, hsa-miR-5581-5p, hsa-miR-1827, hsa-miR-4297, hsa-miR-4328, hsa-miR-378c,
hsa-miR-132-3p, hsa-miR-26b-5p, hsa-miR-96-5p, hsa-miR-6847-5p, hsa-miR-27a-5p, hsa-miR-3686, hsa-miR-8057, hsa-miR-4772-3p, hsa-miR-378f, hsa-miR-6849-3p, hsa-miR-6884-5p, hsa-miR-149-3p, hsa-miR-4683, hsa-miR-518d-3p, hsa-miR-100-5p, hsa-miR-99a-5p, hsa-miR-665, hsa-miR-30a-3p, hsa-miR-744-5p, hsa-miR-92b-3p, hsa-miR-23a-3p, hsa-miR-6514-3p, hsa-miR-6720-5p, hsa-miR-30c-2-3p, hsa-miR-1228-3p,
hsa-miR-20a-5p, hsa-miR-130b-3p, hsa-miR-656-3p, hsa-miR-190a-3p, hsa-miR-29b-1-5p, hsa-miR-518e-3p, hsa-miR-4735-5p, hsa-miR-10b-5p, hsa-miR-146a-5p, hsa-miR-548t-3p, hsa-miR-877-3p, hsa-miR-373-3p, hsa-miR-7158-3p, hsa-miR-548bb-3p, hsa-miR-6756-3p, hsa-miR-130a-5p, hsa-miR-27b-3p, hsa-miR-3689d, hsa-miR-6743-5p, hsa-miR-188-5p, hsa-miR-1-3p, hsa-miR-1304-3p, hsa-miR-6732-5p, hsa-miR-6512-5p, hsa-miR-6508-3p,
hsa-miR-206, hsa-let-7b-5p, hsa-miR-6502-3p, hsa-miR-4701-5p, hsa-miR-4712-3p, hsa-miR-6805-5p, hsa-miR-6780a-3p, hsa-miR-5692c, hsa-miR-4781-3p, hsa-miR-548av-3p, hsa-miR-3913-5p, hsa-miR-5589-5p, hsa-miR-93-5p, hsa-miR-4786-5p, hsa-miR-142-5p, hsa-miR-586, hsa-miR-215-5p, hsa-miR-193a-3p, hsa-miR-301b-3p, hsa-miR-4455, hsa-miR-211-3p, hsa-miR-6872-3p, hsa-miR-365b-3p, hsa-miR-146b-5p, hsa-miR-421,
hsa-miR-105-5p, hsa-miR-6499-3p, hsa-miR-326, hsa-miR-520d-3p, hsa-miR-106a-5p, hsa-miR-155-5p, hsa-miR-4744, hsa-miR-6833-3p, hsa-miR-650, hsa-miR-4711-3p, hsa-miR-378a-3p, hsa-miR-7107-5p, hsa-miR-195-5p, hsa-miR-518c-5p, hsa-miR-6083, hsa-miR-605-3p, hsa-miR-20b-5p, hsa-miR-520c-3p, hsa-miR-1185-5p, hsa-miR-6862-5p, hsa-miR-5090, hsa-miR-520h, hsa-miR-576-5p, hsa-miR-3197, hsa-miR-4799-5p,
hsa-miR-28-5p, hsa-miR-548s, hsa-miR-190b-5p, hsa-miR-520a-3p, hsa-miR-520b-3p, hsa-miR-1250-3p, hsa-miR-512-3p, hsa-miR-4720-3p, hsa-miR-7159-5p, hsa-miR-144-3p, hsa-miR-126-3p, hsa-miR-3667-3p, hsa-miR-3691-3p, hsa-miR-187-3p, hsa-let-7g-3p, hsa-miR-4284, hsa-miR-518a-3p, hsa-miR-214-5p, hsa-miR-8061, hsa-miR-98-5p, hsa-miR-409-3p, hsa-miR-125a-3p, hsa-miR-6785-5p, hsa-miR-526b-3p, hsa-miR-5193,
hsa-miR-6134, hsa-miR-27a-3p, hsa-miR-6511a-5p, hsa-miR-486-3p, hsa-miR-141-3p, hsa-miR-422a, hsa-miR-548ar-3p, hsa-miR-128-2-5p, hsa-miR-223-3p, hsa-miR-7112-5p, hsa-miR-192-3p, hsa-miR-3184-5p, hsa-miR-216b-3p, hsa-miR-183-5p, hsa-miR-6074, hsa-miR-4537, hsa-miR-887-3p, hsa-miR-524-5p, hsa-miR-324-3p, hsa-miR-548f-3p, hsa-miR-4742-3p, hsa-miR-6791-3p, hsa-miR-335-3p, hsa-miR-6779-5p, hsa-miR-675-5p,
hsa-miR-302b-5p, hsa-miR-3925-5p, hsa-miR-6881-3p, hsa-miR-24-3p, hsa-miR-30e-3p, hsa-miR-8485, hsa-miR-346, hsa-miR-6131, hsa-miR-6866-3p, hsa-miR-124-3p, hsa-miR-297, hsa-miR-185-3p, hsa-miR-34a-3p, hsa-miR-6829-3p, hsa-miR-200a-5p, hsa-miR-6824-3p, hsa-miR-6888-5p, hsa-miR-520g-3p, hsa-miR-3934-3p, hsa-miR-6871-3p, hsa-miR-200a-3p, hsa-miR-19a-3p, hsa-miR-1227-5p, hsa-miR-6873-3p, hsa-miR-4441,
hsa-miR-30d-5p, hsa-miR-143-3p, hsa-miR-3689b-3p, hsa-miR-4435, hsa-miR-542-3p, hsa-miR-590-5p, hsa-miR-3605-5p, hsa-miR-494-5p, hsa-miR-302a-3p, hsa-miR-4257, hsa-miR-6840-3p, hsa-miR-940, hsa-miR-6832-3p, hsa-miR-216a-3p, hsa-miR-138-5p, hsa-miR-377-5p, hsa-miR-6837-5p, hsa-miR-4775, hsa-miR-654-3p, hsa-miR-4635, hsa-miR-520e-3p, hsa-miR-6729-5p, hsa-miR-6853-5p, hsa-miR-217-5p, hsa-miR-588,
hsa-miR-92a-1-5p, hsa-miR-193b-3p, hsa-miR-7856-5p, hsa-miR-30c-1-3p, hsa-miR-17-5p, hsa-miR-365a-3p, hsa-miR-301a-5p, hsa-miR-19b-1-5p, hsa-miR-184, hsa-miR-1285-5p, hsa-miR-148b-3p, hsa-miR-30b-5p, hsa-miR-16-5p, hsa-miR-216a-5p, hsa-miR-10a-5p, hsa-miR-548an, hsa-miR-548a-3p, hsa-miR-4709-3p, hsa-miR-30a-5p, hsa-miR-6811-3p, hsa-miR-133b, hsa-miR-211-5p, hsa-let-7a-5p, hsa-miR-658, hsa-miR-8063,
hsa-miR-199a-3p, hsa-miR-378d, hsa-miR-19b-3p, hsa-miR-633, hsa-miR-4653-3p, hsa-miR-492, hsa-miR-4685-5p, hsa-miR-374b-5p, hsa-miR-340-5p, hsa-miR-3622b-5p, hsa-miR-5000-3p, hsa-miR-4273, hsa-miR-149-5p, hsa-miR-4768-5p, hsa-miR-3934-5p, hsa-miR-3675-5p, hsa-miR-6734-3p, hsa-miR-7852-3p, hsa-miR-425-5p, hsa-miR-129-5p, hsa-miR-485-3p, hsa-miR-208b-5p, hsa-miR-718, hsa-miR-128-3p, hsa-miR-570-3p,
hsa-miR-20a-3p, hsa-miR-125b-5p, hsa-miR-4505, hsa-miR-1273h-5p, hsa-miR-548as-3p, hsa-miR-6809-3p, hsa-miR-3065-5p, hsa-miR-4270, hsa-miR-7156-5p, hsa-miR-619-5p, hsa-miR-6739-3p, hsa-miR-638, hsa-miR-106b-5p, hsa-miR-505-3p, hsa-miR-30d-3p, hsa-miR-155-3p, hsa-miR-432-5p, hsa-miR-34a-5p, hsa-miR-302b-3p, hsa-miR-1287-5p, hsa-miR-4640-5p, hsa-miR-455-3p, hsa-miR-18a-3p, hsa-miR-196b-5p, hsa-miR-451a,
hsa-miR-4478, hsa-miR-3910, hsa-miR-302c-3p, hsa-miR-3122, hsa-miR-574-5p, hsa-miR-3660, hsa-miR-6516-5p, hsa-miR-7847-3p, hsa-miR-378i, hsa-miR-6503-3p, hsa-miR-4763-3p, hsa-miR-548z, hsa-miR-186-5p, hsa-miR-193a-5p, hsa-miR-3614-3p, hsa-miR-29c-3p, hsa-miR-766-5p, hsa-miR-5009-3p, hsa-miR-485-5p, hsa-miR-7853-5p, hsa-miR-5692b, hsa-miR-6799-5p, hsa-miR-3127-3p, hsa-miR-506-3p, hsa-miR-5089-5p,
hsa-miR-6506-5p, hsa-miR-4716-5p, hsa-miR-3681-3p, hsa-miR-382-5p, hsa-miR-185-5p, hsa-miR-4688, hsa-miR-4433a-3p, hsa-miR-3689a-3p, hsa-miR-3658, hsa-miR-3663-5p, hsa-miR-6807-5p, hsa-miR-6757-5p, hsa-miR-6792-3p, hsa-miR-7160-5p, hsa-miR-4739, hsa-miR-203a-3p, hsa-miR-518c-3p, hsa-miR-6890-3p, hsa-miR-152-3p, hsa-miR-296-5p, hsa-miR-130b-5p, hsa-miR-548h-3p, hsa-miR-519a-3p, hsa-miR-5008-5p, hsa-miR-495-3p,
hsa-miR-4691-5p, hsa-miR-6867-5p, hsa-miR-548g-3p, hsa-miR-376a-5p, hsa-miR-496, hsa-miR-663a, hsa-miR-3671, hsa-miR-6775-5p, hsa-miR-4753-3p, hsa-miR-874-5p, hsa-miR-331-3p, hsa-miR-6868-3p, hsa-miR-3679-5p, hsa-miR-6847-3p, hsa-miR-1288-5p, hsa-miR-17-3p, hsa-miR-25-3p, hsa-miR-1237-5p, hsa-miR-548e-3p, hsa-miR-518b, hsa-miR-3944-5p, hsa-miR-302a-5p, hsa-miR-889-5p, hsa-miR-1277-5p, hsa-miR-624-3p,
hsa-miR-6513-5p, hsa-miR-4756-5p, hsa-miR-5787, hsa-miR-30b-3p, hsa-miR-2467-5p, hsa-miR-190a-5p, hsa-miR-221-3p, hsa-miR-518f-3p, hsa-miR-5190, hsa-miR-6817-3p, hsa-miR-30e-5p, hsa-miR-6721-5p, hsa-miR-7977, hsa-miR-3185, hsa-miR-128-1-5p, hsa-miR-103a-3p, hsa-miR-302e, hsa-miR-4272, hsa-miR-4728-5p, hsa-miR-4430, hsa-miR-4504, hsa-miR-6780a-5p, hsa-miR-4253, hsa-miR-3148, hsa-miR-3187-3p,
hsa-miR-107, hsa-miR-6845-5p, hsa-miR-6765-5p, hsa-miR-3689c, hsa-miR-330-5p, hsa-miR-204-5p, hsa-miR-6851-5p, hsa-miR-574-3p, hsa-miR-3652, hsa-miR-429, hsa-miR-208a-5p, hsa-miR-100-3p, hsa-miR-301a-3p, hsa-miR-3140-3p, hsa-miR-6842-3p, hsa-miR-378h, hsa-miR-548aa, hsa-miR-15b-5p, hsa-miR-26a-2-3p, hsa-miR-483-3p, hsa-miR-581, hsa-miR-200c-5p, hsa-miR-1234-3p, hsa-miR-543, hsa-miR-21-3p,
hsa-miR-764, hsa-miR-382-3p, hsa-miR-4526, hsa-miR-4649-3p, hsa-miR-1197, hsa-miR-5011-5p, hsa-miR-3065-3p, hsa-miR-22-3p, hsa-miR-1255a, hsa-miR-1305, hsa-miR-26a-1-3p, hsa-miR-4509, hsa-miR-378b, hsa-miR-3977, hsa-miR-223-5p, hsa-miR-498-5p, hsa-miR-181c-5p, hsa-miR-182-5p, hsa-miR-29a-3p, hsa-miR-2277-5p, hsa-miR-4796-3p, hsa-miR-495-5p, hsa-miR-4695-5p, hsa-miR-302d-5p, hsa-miR-7111-3p,
hsa-miR-548az-3p, hsa-miR-4731-5p, hsa-miR-4791, hsa-miR-29a-5p, hsa-miR-5582-3p, hsa-miR-25-5p, hsa-miR-133a-3p, hsa-miR-519d-3p, hsa-miR-106a-3p, hsa-miR-6771-3p, hsa-miR-6512-3p, hsa-miR-625-3p, hsa-miR-21-5p, hsa-miR-1271-5p, hsa-miR-4662a-3p, hsa-miR-32-5p, hsa-miR-10a-3p, hsa-miR-6883-5p, hsa-miR-484, hsa-miR-486-5p, hsa-miR-4732-3p, hsa-miR-103a-2-5p, hsa-miR-4757-3p, hsa-miR-7151-3p, hsa-miR-4488,
hsa-miR-603, hsa-miR-6749-3p, hsa-miR-567, hsa-miR-4697-5p, hsa-miR-378e, hsa-miR-192-5p, hsa-miR-125a-5p, hsa-miR-92a-3p, hsa-miR-539-5p, hsa-miR-6764-3p, hsa-miR-548ah-5p, hsa-miR-4689, hsa-miR-214-3p, hsa-miR-548ac, hsa-miR-1321, hsa-miR-372-3p, hsa-miR-7113-5p, hsa-miR-548ay-3p, hsa-miR-3191-5p, hsa-miR-8070, hsa-miR-200b-3p, hsa-miR-541-5p, hsa-miR-1910-3p, hsa-miR-18b-5p, hsa-miR-6507-5p,
hsa-miR-607, hsa-miR-302d-3p, hsa-miR-205-5p, hsa-miR-26a-5p, hsa-miR-6826-5p, hsa-miR-4638-3p, hsa-miR-181a-5p, hsa-miR-6504-3p, hsa-miR-423-5p, hsa-miR-106b-3p, hsa-miR-302c-5p, hsa-miR-548d-3p, hsa-miR-1236-3p, hsa-miR-5187-5p, hsa-miR-452-5p, hsa-miR-335-5p, hsa-miR-153-3p, hsa-miR-130a-3p, hsa-miR-6877-5p, hsa-miR-708-5p
